ZBTB42 (zinc finger and BTB domain containing 42)
Homo sapiens, ChEA3 tissue library, ovary

Content: genes co-expressed with the factor in samples of this tissue

Co-expressed genes (300):
PRR36, BCRP7, SNX33, RP11-958N24.1, KBTBD13, TNXA, CTB-25J19.1, SREBF2, PLK5, EEF1A1P10, ARAFP3, RP11-501M7.1, LDC1P, ST6GALNAC4P1, DMRT2, CDHR2, SHROOM2, EIF4A3P1, SLC16A11, CCNB1IP1P2, LDHAL6DP, CTD-2313J17.3, SPATA2P1, RP11-611O2.2, GPR88,
CTB-31N19.4, PMS2P3, ACSF2, LTBP3, TGFB1I1, CACFD1, TBX4, C10orf53, FAM169BP, NR4A3, SIK3, SSH1, DHFR2, RP11-958N24.2, FCRL2, FAM20C, ERAS, MC2R, BAK1P1, MOBP, VPS25P1, WFDC1, HS6ST1P1, BMP8A, IL22RA1,
TSPAN19, GS1-124K5.9, THAP12P9, AMN, RP11-452G18.1, NUTF2P5, AKT1, RP1-37M3.8, ABCG1, CALM1P1, CYP1A2, DCAKD, TBC1D3G, PIN1P1, CICP3, MRPL53, MCF2L, ARHGEF10L, NPHP3-ACAD11, XRCC1, PITPNM2, FBXO46, PNCK, RP11-301G21.1, ABO,
GPR21, PLXND1, RP11-411B10.5, ASAP3, PRMT7, PCNX3, HSFX1, AMPD3, ISM1, CAPN6, ZNRF3, SDCBP2P1, NPAS3, SLC43A1, AC007394.3, PNMA8B, PRICKLE3, ENGASE, DGAT1, FOXO3B, EPHB4, VPS51, GPR18, FAM120A2P, CTB-10G5.1,
GID4, VN2R17P, C3orf18, DCLK3, RP1-196A12.1, RP11-103C3.2, WWP2, CYB561, CD164L2, MROH1, PIGL, ARMH1, RP4-659I19.1, MEGF6, AC092638.2, RBM17P2, CNN2P4, FAM8A4P, DUSP22, TNFRSF1A, RP11-96J19.4, LRP3, ANAPC2, ABCA2, SLC27A3,
IRX3, RP11-162P23.2, ZNF398, MEIS1, TMEM127, RP3-449O17.1, TIMELESS, RP4-778K6.1, PLXNB1, TIMM29, YJU2B, RP5-875H3.2, RP11-511I11.1, CYLD, SNED1, CTD-2410N18.5, OR7E100P, ZSWIM4, KLHL26, RP5-972B16.2, SLC16A13, SETD1B, RP11-603B24.2, GPT, ANKRD44,
MAPK10, PPP1R37, EFS, GPN2, EDNRA, GTPBP1, EXOC3L4, LIMS2, FREY1, EIF4ENIF1, AGAP1, EPN2, HINT3, RUNDC1, HSPB1, TNK2, ZNF592, CHST13, SETD1A, EFEMP2, DTX2P1, TMEM129, ZSCAN25, MRRF, RP11-216N14.5,
WNT4, ZC3H4, FAM131A, ZNF83, COX8C, GABRD, ACACB, RP11-216M21.1, UTP3, LRPAP1, PLXNB2, IL18BP, DGKA, VWA1, BASP1P1, SPOPL, TNS2, KMT2D, FOXK1, TSPAN9, CLDN14, TRIM3, RP11-291L22.9, AC127070.1, BRD4,
IRF2BPL, SPDYE14, GATD3, SAMD10, DNAJC5, CH507-9B2.5, TMEM39B, PARP10, NUTM2F, PLCXD1, OLFML2A, PRDM11, RP11-252A24.2, DHODH, SOX5, PCP2, ATP13A1, SPEG, CCNJ, GRPEL2P2, LEMD2, ACTR1B, OR7E125P, NRG4, RP11-196G11.1,
MYOM3, CTU2, AC111200.7, ADRB3, B4GALNT4, PLGRKT, GPBAR1, CICP16, MMUT, FHIP2B, LRP5, AC136352.3, PTPN23, APCDD1, JAG2, WIZ, NGB, CTD-2275D10.2, CCDC106, CTD-2192J16.24, P4HTM, GTF3C1, PPP1R16A, HNRNPA3P9, OXER1,
CPXM2, SLC26A1, NHSL2, CTD-2509G16.3, CTD-2046J7.1, SHANK3, GMPPB, SDHCP1, SBNO2, DACT3, PTP4A3, UNC5B, AC090945.1, RP11-114M1.3, METTL13, ZFTRAF1, CEP170B, CCDC157, LRRC18, GPD1, LRP1, ZNF618, TMC5, TMCO4, DOCK6,
ANKRD20A11P, ATP2B2, MAU2, MX2, ECHDC2, ADAMTS10, HNRNPCP6, AC005105.2, WASH6P, NHERF2, SH3TC1, SIPA1L3, RAB35, AHDC1, RP4-796I17.5, ARHGEF17, MIB2, OR13C6P, DNAJA1P4, PTPRS, ZNF707, SIAE, WBP2NL, CICP14, SYNPO2L
